Organism: Candida albicans SC5314
Source: Candida Genome Database phenotype annotations

Genes whose perturbation gives this phenotype (2):
- CDC42 (Rho family GTPase): repressible, heterozygous diploid, classical genetics PMID:12455975
- CLN3 (cyclin): repressible, heterozygous diploid, classical genetics, cells do not bud; they become enlarged and then begin filamentous growth (hyphae or pseudohyphae); repressible, heterozygous diploid, classical genetics, cells become enlarged and then begin filamentous growth PMID:15643065

Phenotype: budding: absent
The formation of a bud, which develops into a daughter cell during asexual reproduction.
